Reactive Blue 2
Homo sapiens, Probes & Drugs

Targets (34):
- MEN1 (menin 1): biochemical pActivity 4.8
- FTL (ferritin light chain): biochemical pActivity 5.3
- PKM (pyruvate kinase M1/2): biochemical pActivity 4.7
- HSD17B10 (hydroxysteroid 17-beta dehydrogenase 10): biochemical pActivity 5.9
- LEF: biochemical pActivity 4.9
- GRPEL1 (GrpE like 1, mitochondrial): biochemical pActivity 6.02
- PMP22 (peripheral myelin protein 22): biochemical pActivity 4.52
- CYP2D6 (cytochrome P450 family 2 subfamily D member 6 (gene/pseudogene)): biochemical pActivity 4.4
- THRB (thyroid hormone receptor beta): biochemical pActivity 4.65
- CHRM1 (cholinergic receptor muscarinic 1): biochemical pActivity 5.0
- TP53 (tumor protein p53): biochemical pActivity 4.95
- NFKB1 (nuclear factor kappa B subunit 1): biochemical pActivity 5.0
- USP2 (ubiquitin specific peptidase 2): biochemical pActivity 5.22
- MAPK1 (mitogen-activated protein kinase 1): biochemical pActivity 4.6
- CYP2C9 (cytochrome P450 family 2 subfamily C member 9): biochemical pActivity 4.4
- LMNA (lamin A/C): biochemical pActivity 5.03
- APEX1 (apurinic/apyrimidinic endodeoxyribonuclease 1): biochemical pActivity 6.6
- KMT2A (lysine methyltransferase 2A): biochemical pActivity 5.0
- IMPA1 (inositol monophosphatase 1): biochemical pActivity 4.9
- BLM (BLM RecQ like helicase): biochemical pActivity 5.2
- BRCA1 (BRCA1 DNA repair associated): biochemical pActivity 4.3
- ALOX15 (arachidonate 15-lipoxygenase): biochemical pActivity 4.9
- NFO: biochemical pActivity 5.4
- PHKA2 (phosphorylase kinase regulatory subunit alpha 2): biochemical pActivity 6.2
- P2RY4 (pyrimidinergic receptor P2Y4): cellular pActivity 6.2
- MAPT (microtubule associated protein tau): biochemical pActivity 5.4
- NPSR1 (neuropeptide S receptor 1): biochemical pActivity 7.1
- POLB (DNA polymerase beta): biochemical pActivity 5.95
- CHAT (choline O-acetyltransferase): biochemical pActivity 6.1
- GAA (alpha glucosidase): biochemical pActivity 4.3
- CYP3A4 (cytochrome P450 family 3 subfamily A member 4): biochemical pActivity 4.6
- THPO (thrombopoietin): biochemical pActivity 6.3
- HPGD (15-hydroxyprostaglandin dehydrogenase): biochemical pActivity 4.8
- RECQL (RecQ like helicase): biochemical pActivity 6.02
